Relations of Homo sapiens SPON1 in curated interaction databases, through Pathway Commons

SPON1 interacts with AHCYL1 (BioGRID) [PMID 33961781]; ANXA1 (HPRD) [PMID 15485879]; APLP1 (IntAct) [PMID 14983046]; APLP2 (IntAct) [PMID 14983046]; APP (IntAct/HPRD) [PMID 14983046]; ARMC8 (BioGRID) [PMID 33961781]; C5orf22 (BioGRID) [PMID 33961781]; CUL3 (BioGRID) [PMID 35563538]; CYSRT1 (IntAct/BioGRID) [PMID 32296183]; DPY19L3 (BioGRID) [PMID 33961781]; EEF2 (HPRD) [PMID 14594813]; GID4 (BioGRID) [PMID 33961781]; GID8 (BioGRID) [PMID 33961781]; H3-4 (HPRD) [PMID 14594813]; MAEA (BioGRID) [PMID 33961781]; MBP (HPRD) [PMID 14594813]; MDFI (IntAct/BioGRID) [PMID 32296183]; MEOX2 (BioGRID) [PMID 32296183]; MKLN1 (BioGRID) [PMID 33961781]; NEDD8-MDP1 (BioGRID) [PMID 33961781]; PLCB1 (HPRD) [PMID 11941371]; PLCB2 (HPRD) [PMID 11941371]; PLCG1 (HPRD) [PMID 11941371]; RANBP10 (BioGRID) [PMID 33961781]; RANBP9 (BioGRID) [PMID 33961781].
SPON1 interacts with RMND5A (BioGRID) [PMID 33961781]; RMND5B (BioGRID) [PMID 33961781]; SLURP1 (BioGRID) [PMID 33961781]; ST14 (BioGRID) [PMID 33961781]; SULF2 (BioGRID) [PMID 33961781]; TMPRSS13 (BioGRID) [PMID 33961781]; TRPM6 (HPRD) [PMID 14976260]; WDR26 (BioGRID) [PMID 33961781]; ZMYND19 (BioGRID) [PMID 33961781].